Organism: Rattus norvegicus
Source: PathWhiz, Enrichment Map gene sets
Note: members projected from human orthologs

Genes (10):
- G6pd (glucose-6-phosphate dehydrogenase)
- Fbp1 (fructose-bisphosphatase 1)
- Pfkl (phosphofructokinase, liver type)
- Aldoa (aldolase, fructose-bisphosphate A)
- Prps1 (phosphoribosyl pyrophosphate synthetase 1)
- Rpia (ribose 5-phosphate isomerase A)
- Tkt (transketolase)
- Taldo1 (transaldolase 1)
- Gpi (glucose-6-phosphate isomerase)
- Rbks (ribokinase)

Pathway: Pentose Phosphate Pathway
Identifier: PW088358
